LRRC8E (Homo sapiens): relations recorded in MSigDB transcription factor motif sets

LRRC8E has its expression controlled by BACH1; BACH2; JUN; SP1.